# NR3C2

Organism: Homo sapiens
Source: Harmonizome dataset Pathway Commons Protein-Protein Interactions
Set type: interacting protein
Association: protein-protein associations from low-throughput or high-throughput protein-protein interaction data
Measurement: association by data aggregation

nuclear receptor subfamily 3, group C, member 2. This gene encodes the mineralocorticoid receptor, which mediates aldosterone actions on salt and water balance within restricted target cells. The protein functions as a ligand-dependent transcription factor that binds to mineralocorticoid response elements in order to transactivate target genes. Mutations in this gene cause autosomal dominant pseudohypoaldosteronism type I, a disorder characterized by urinary salt wasting. Defects in this gene are also associated with early onset hypertension with severe exacerbation in pregnancy. Alternative splicing results in multiple transcript variants. [provided by RefSeq, Oct 2009] (NCBI Entrez Gene Database, 4306)

Genes (32):
PROX1, PIAS3, RXRA, TRIM24, PIAS1, HSP90AB1, AIP, ACTA1, UBC, AR, CAND1, NCOA2, NRIP1, PPP5C, RABAC1, PPID, DNAJC7, FKBP5, PSMC5, UBE2I, SUMO1, ACTG1, STUB1, PTGES3, NCOA1,
NR3C1, HSP90AA1, EIF3I, ACSL1, SRC, FKBP4, HSPA4

Link: http://www.ncbi.nlm.nih.gov/gene/4306
